Chiari type II malformation
Homo sapiens, Human Phenotype Ontology gene annotations

A type of Chiari malformation that consists of brainstem herniation and a towering cerebellum in addition to the herniated cerebellar tonsils and vermis due to an open distal spinal dysraphism/myelomeningocele.

Identifier: HP:0025660
Synonyms: Arnold-Chiari type II malformation
Parent terms: is a Chiari malformation

Genes with this phenotype in their diseases (2):
- SC5D (sterol-C5-desaturase): lathosterolosis (OMIM:607330, 1/2)
- HES7 (hes family bHLH transcription factor 7): spondylocostal dysostosis 4, autosomal recessive (OMIM:613686, 1/1)
